# Flagella-2 iModulon

Organism: Pseudomonas syringae pv. tomato DC3000
Source: iModulonDB, dataset modulome
Method: independent component analysis of an RNA expression compendium
Expression variance explained: 0.49%

Member genes:
- PSPTO_1918: glycosyltransferase [Cell wall/membrane/envelope biogenesis]
- flgE (PSPTO_1936): flagellar hook protein FlgE [Cell motility]
- flgI (PSPTO_1942): flagellar basal body P-ring protein FlgI [Cell motility]
- flgJ (PSPTO_1943): flagellar assembly peptidoglycan hydrolase FlgJ [Cell motility]
- flgK (PSPTO_1944): flagellar hook-associated protein FlgK [Cell motility]
- flgL (PSPTO_1945): flagellar hook-associated protein 3 [Cell motility]
- PSPTO_1946: glycosyltransferase [Cell wall/membrane/envelope biogenesis]
- fliH (PSPTO_1960): flagellar assembly protein FliH [Cell motility]
- fliI (PSPTO_1961): flagellar protein export ATPase FliI [Cell motility]
- fliJ (PSPTO_1962): flagella biosynthesis chaperone FliJ [Cell motility]
- fliQ (PSPTO_1973): flagellar biosynthetic protein FliQ [Cell motility]
- fliR (PSPTO_1974): flagellar type III secretion system protein FliR [Cell motility]
- flhB (PSPTO_1975): flagellar biosynthesis protein FlhB [Cell motility]
- cheZ (PSPTO_1981): protein phosphatase CheZ [Cell motility]

Function: Glycosyltransferase, flagellar biosynthesis and assembly: hook, P-ring, export ATPase, chaperone, type III secretion system; cheZ
Category: Motility
